Gene list: YAF2
Species: Homo sapiens
Database: Enrichr library BioPlex 2017
Set type: proteins that physically interact with the named protein or belong to its complex
Resource: http://bioplex.hms.harvard.edu/

Genes (43):
FBXO7, PCGF5, UBB, COL1A2, TRIM26, DCAF7, PCGF1, FBRSL1, UBXN1, RING1, PCGF2, RNF2, ZNF622, AGGF1, USP7, PCGF3, AUTS2, CSNK2A2, PAF1, FBRS, PCGF6, UBE2S, CHD8, ATF7IP, DCAF6,
MLLT1, MDM2, ARID4B, MORC4, CSNK2A1, TFDP1, ARF6, RYBP, BCOR, COL1A1, CSNK2B, BCORL1, L3MBTL2, KDM2B, MGA, E2F6, BMI1, CTR9
